Organism: Homo sapiens
Source: Harmonizome dataset COSMIC Cell Line Gene Mutation Profiles
Set type: cell line
Association: gene-cell line associations by mutation of gene in cell line
Measurement: gene mutation by data aggregation

Genes (1150):
A2ML1, AADAC, ABCA1, ABCA7, ABCC8, ABCC9, ABLIM1, ABLIM2, ACACA, ACAD8, ACADS, ACLY, ACSS3, ACTB, ACTN2, ADAM12, ADAM23, ADAM29, ADAMTS20, ADAMTS3, ADAMTS5, ADAMTS6, ADAMTSL2, ADAP1, ADCK1,
ADCY10, ADCY2, ADCY4, ADD3, ADGRB3, ADGRF1, ADGRG3, ADGRL3, ADGRL4, ADGRV1, ADIPOR2, ADNP, ADRB1, AFF2, AGAP1, AGAP7P, AGBL1, AHNAK, AHNAK2, AIFM1, AKAP7, AKAP9, ALDH1B1, ALDH1L1, ALG11,
ALK, ALMS1, AMBRA1, AMH, AMIGO1, AMOTL1, AMPH, ANK1, ANK2, ANKMY2, ANKRD13D, ANKRD17, ANKRD31, ANKRD45, ANO6, ANO9, AP1B1, APCDD1, APOBR, ARAP1, ARFGEF3, ARHGAP11B, ARHGAP19, ARHGAP36, ARHGEF6,
ARID1B, ARMC1, ARNT2, ARPP21, ARRB2, ARSF, ART1, ASAP1, ASB11, ASPM, ASTN1, ASXL2, ASXL3, ATCAY, ATG7, ATG9B, ATOX1, ATP10D, ATP12A, ATP6V1C1, ATP6V1D, ATRX, AXDND1, B2M, B3GNT3,
BCAR1, BCL2L15, BCOR, BCORL1, BDP1, BEST1, BGN, BHLHE22, BLTP3A, BLTP3B, BRCA1, BRD2, BRPF3, BTBD3, C1GALT1C1, C3AR1, C9, CAB39, CAB39L, CACNA1B, CACNA1E, CACNA1F, CACNA2D1, CACNA2D4, CACNG5,
CADPS, CAGE1, CALR3, CAMK2B, CAMK4, CAMKV, CAPN10, CAPN6, CARD11, CASP12, CASP2, CASS4, CBR1, CBY1, CCDC136, CCDC15, CCDC158, CCDC17, CCDC50, CCDC8, CCKBR, CCN1, CCNA1, CCNB3, CCNYL2,
CCT3, CD209, CD4, CDC123, CDC25C, CDC42BPG, CDC42EP4, CDCA4, CDCA7, CDH10, CDH18, CDH23, CDH8, CDH9, CDHR5, CDK5R1, CDK8, CEACAM6, CELSR2, CENPI, CEP162, CEP295, CEP78, CFAP251, CFAP65,
CFL1, CHD8, CHIT1, CHPF, CHRM5, CHST13, CHST9, CILP, CKAP5, CLASP2, CLCN4, CLEC4F, CLGN, CLIP1, CLUL1, CNGA3, CNKSR2, CNMD, CNNM3, CNST, CNTLN, CNTN5, COG5, COL11A1, COL19A1,
COL3A1, COL4A6, COL6A3, COLGALT1, COQ8B, COX4I2, CPNE9, CPS1, CPSF3, CPVL, CRACR2A, CRNN, CRX, CRYGC, CSAD, CSMD2, CSMD3, CSTF2, CTAGE9, CTSA, CTTNBP2, CUBN, CUX1, CXCL13, CXCR4,
CXXC1, CYB5R1, CYC1, CYP11A1, CYP11B1, CYP19A1, CYP2A7, CYP2E1, CYP2W1, CYP3A43, CYP4A11, DAAM2, DACT1, DAG1, DCAF12L2, DCAF5, DCC, DCHS2, DCX, DDAH1, DDI2, DDO, DDX23, DDX4, DDX53,
DDX60L, DEAF1, DENND4B, DENND5A, DENND6A, DGAT1, DGCR2, DGCR8, DHX32, DHX38, DIAPH2, DIAPH3, DIO2, DLEC1, DLG5, DMD, DMTN, DNAAF4, DNAH10, DNAH11, DNAH14, DNAH17, DNAH3, DNAI2, DNAJC15,
DNHD1, DNM3, DPH2, DPY19L3, DPYS, DPYSL5, DRD2, DST, DUSP9, DYM, DYNC1H1, DYSF, DYTN, DZIP1, DZIP3, EDIL3, EEPD1, EFCAB5, EGFLAM, EHBP1, EIF3H, EIF3K, ELMO1, ELMOD1, ELN,
ENOX1, EP300, EPB41L4A, EPHA5, EPHB3, EPS15L1, ERC2, ERICH6B, ETHE1, ETS1, EVC2, EWSR1, EYS, EZH2, F13A1, F5, F7, FAAH2, FAM114A1, FAM117A, FAM131B, FAM157A, FAM171A1, FAM171B, FAM184B,
FAM186B, FAM187A, FAM193A, FAM47A, FAM53C, FANCM, FASTK, FASTKD4, FASTKD5, FAT3, FAT4, FBP1, FBXL22, FBXO7, FES, FEZF1, FGD3, FGF13, FGFR4, FHIP1B, FHOD3, FIG4, FILIP1L, FLJ34521, FLNA,
FLNC, FLT1, FLT4, FMN1, FMN2, FNIP1, FNIP2, FOXO4, FOXP1, FPGS, FPR2, FPR3, FRAS1, FRMD1, FRMD4A, FRMPD3, FRY, FRYL, FSHR, FUT5, GAB4, GABRA1, GABRB1, GADL1, GALNT9,
GALR1, GAP43, GAREM1, GARIN1B, GASK1B, GBF1, GCN1, GCNT2, GDAP1, GEM, GFAP, GFRA1, GH1, GIMAP8, GJA4, GJA5, GJD2, GLDN, GLI2, GNAO1, GOT1, GP2, GPANK1, GPAT3, GPC2,
GPR137B, GPR148, GPR4, GPR55, GPR83, GPRIN1, GRHL3, GRIK5, GRIPAP1, GRK7, GSK3A, GSTO2, GTF2A1, GTF3C1, GYPA, GZF1, GZMK, H2BC4, H3C10, HACL1, HAUS4, HAX1, HCFC1, HDAC3, HEATR4,
HECW1, HEG1, HEPH, HLA-C, HLA-DRB1, HNRNPH1, HNRNPH2, HNRNPUL1, HOXA10, HOXB5, HOXB7, HPD, HSD17B2, HSD17B3, HSD17B4, HSP90AB1, HSPA4L, HTR1F, HTR3A, HTR5A, HTT, HUWE1, HYAL4, HYDIN, ICE1,
ICOSLG, IFI16, IFIT2, IFT74, IFT88, IGBP1, IGHMBP2, IGSF10, IGSF22, IL19, ILDR1, INHBE, INO80D, INPP4B, INPP5E, INSRR, INTS3, INTS5, INTS8, IPO5, IREB2, IRX1, ITGA1, ITGA10, ITGA11,
ITGA2, ITGA4, ITGAE, ITGAL, ITGAM, ITGB2, ITGB4, ITIH5, ITIH6, ITPR1, ITSN1, IWS1, JAKMIP1, JCAD, KALRN, KCND1, KCNH7, KCNH8, KCNJ14, KCNJ16, KCNJ3, KCNK9, KCNN1, KCNT1, KCNT2,
KCNU1, KCTD8, KDM4B, KDR, KHDC4, KHK, KIAA0232, KIAA1191, KIAA1549, KIAA1671, KIAA1755, KIF17, KIF19, KIF26A, KIF4A, KIR2DL4, KIR2DS4, KIR3DL2, KLHL1, KLHL25, KLHL4, KLHL6, KMT2C, KMT2E, KPNA2,
KRAS, KRT2, KRT35, KRT6A, KRT76, KRTAP10-9, KRTAP22-1, KRTAP4-4, LACRT, LAD1, LAMB1, LAMB3, LANCL3, LAS1L, LBR, LEMD3, LEUTX, LGALS9C, LILRB2, LILRB4, LIMD2, LIPE, LMOD2, LONP1, LPCAT3,
LPIN3, LPO, LPXN, LRBA, LRGUK, LRIG3, LRP1B, LRP5, LRRC4, LSAMP, LTBP4, LUZP2, LY6K, LYST, LYZL1, MAB21L3, MAGEA11, MAGEA3, MAGEC1, MAMSTR, MANBAL, MAOA, MAP1A, MAP2, MAP2K7,
MAP3K3, MAP4K4, MAPDA, MARCHF11, MARVELD3, MBD4, MBLAC2, MC4R, MCC, MCM3AP, MCM6, MCMDC2, MCOLN2, MED13, MEFV, METTL3, MEX3A, MFAP3, MFN1, MFSD11, MGAM, MINAR1, MIOS, MIOX, MIS18BP1,
MMRN1, MORC4, MORF4L2, MPEG1, MPP2, MRGPRF, MRPL14, MRPL15, MRPS34, MRRFP1, MS4A14, MS4A7, MSC, MTA1, MTCL2, MTMR1, MTMR2, MTR, MUC12, MUC16, MUC17, MUC4, MUC5AC, MUC5B, MUC6,
MUSK, MXD4, MXRA5, MYH1, MYH14, MYH2, MYH6, MYH7, MYH9, MYO10, MYO16, MYO18A, MYO18B, MYO19, MYO5B, MYO5C, MYOCD, MYORG, MYOZ1, MYT1, NALCN, NALF2, NAT2, NAXD, NBN,
NCAPG2, NCKAP5, NCR1, NDOR1, NEK10, NELFE, NES, NEUROD4, NF1, NHSL2, NID2, NIPAL4, NKX6-2, NLE1, NLGN4X, NLRC5, NLRP12, NLRP3, NNMT, NOD2, NPHP3, NPLOC4, NR5A1, NRAS, NRG1,
NRN1, NRP1, NRSN1, NSD1, NSRP1, NUP160, NXT2, OBSCN, OGFRL1, OPN5, OR10H1, OR10H2, OR10Q1, OR11G2, OR11L1, OR14K1, OR2G3, OR2M4, OR2T33, OR3A3, OR4A15, OR4F4, OR4K1, OR4M1, OR4S1,
OR51A4, OR52E4, OR52E8, OR56A1, OR5H1, OR5M9, OR5T2, OR5W2, OR7A10, OR8A1, OR8H2, OR8H3, OR8U3, OTOF, OTOG, OTUD6A, OVCH1, P3H2, PAGE1, PAICS, PAIP2B, PAK5, PANK4, PAX6, PCBP4,
PCDH11X, PCDH15, PCDH19, PCDH7, PCDHA11, PCDHA2, PCDHB12, PCDHB13, PCDHB16, PCDHB5, PCDHB6, PCDHGA12, PCDHGB4, PCLO, PCYT2, PDE10A, PDE3A, PDILT, PDZRN3, PER3, PF4, PFKFB1, PGBD5, PGK1, PHB1,
PHC1, PHF20L1, PHOX2B, PI4KA, PIGU, PIMREG, PIP5K1A, PITPNM1, PKD1L1, PKHD1L1, PKLR, PKN1, PKP4, PLCB1, PLCB4, PLCD1, PLD2, PLEKHO2, PLIN4, PLOD3, PLSCR1, PLXNA1, PLXNA3, PLXNB3, PMS1,
PNMA3, PNMA5, PNPT1, POLA1, POLR3E, POM121L2, PON1, POTEJ, POU1F1, PPARGC1B, PPFIA4, PPL, PPP1R12A, PPP1R3F, PPP3CB, PRAMEF10, PRDM15, PREB, PREX1, PRG4, PRKAR2A, PRKD2, PRKX, PROX1, PRR14L,
PSG11, PSG6, PSMA1, PSMB11, PSMC5, PTCD2, PTCD3, PTGFR, PTPN1, PTPRD, PTPRH, PTPRJ, PUM1, PUS7, PXDNL, PYGO2, PZP, RAB11FIP1, RAB6C, RABGEF1, RAD51AP2, RAD54B, RAG1, RAG2, RANBP2,
RAPGEF4, RASA3, RASGEF1A, RASSF4, RBBP9, RBM10, RBM27, RCAN2, RDX, REEP6, REN, RFC4, RGL2, RGR, RHBG, RHOXF1, RHPN2, RIMBP2, RIMS2, RIN1, RIOK2, RNASE3, RNF128, RNF145, RNF168,
ROPN1L, RP1, RPGR, RPL6, RPRD2, RPS4XP21, RPS6KA6, RSPH6A, RTBDN, RTN1, RYR1, RYR2, RYR3, SACK1C, SACM1L, SAE1, SALL4, SAMD4B, SATL1, SCAF11, SCN10A, SCN5A, SCN7A, SCNN1B, SDK2,
SEMA3A, SEMA3C, SEMA3F, SEMA5B, SEMA6B, SEMA6C, SEMG1, SERF2, SERP1, SERPINA7, SERTAD3, SERTAD4, SEZ6, SF3B2, SFRP2, SFTPC, SH3PXD2A, SHISA2, SHROOM3, SI, SIGLEC1, SIGLEC8, SIRPA, SIRPB2, SLC11A1,
SLC12A1, SLC12A5, SLC13A5, SLC16A3, SLC25A4, SLC29A1, SLC30A10, SLC30A5, SLC35A2, SLC35C1, SLC39A10, SLC39A8, SLC41A3, SLC45A1, SLC4A1, SLC6A14, SLC75A1, SLC8A2, SLC9A1, SLC9A3, SLC9A6, SLC9A7, SLC9B2, SLCO2A1, SLFN12L,
SLIT3, SLITRK3, SLX4, SMARCA1, SMARCC2, SMC5, SMOC1, SMOC2, SNAP47, SND1, SNRPD3, SNX13, SNX19, SNX6, SORCS3, SOST, SP100, SP3, SPANXN2, SPARCL1, SPART, SPATA13, SPHKAP, SPTA1, SRPRB,
SRPX2, SRSF11, SS18, SSX4B, SSX6P, ST6GALNAC6, ST8SIA3, ST8SIA4, STAB1, STAM, STARD8, STK26, STK32B, STK32C, STOM, STRIP2, STS, STYXL2, SUGP1, SULT1E1, SULT4A1, SUN1, SUPT20H, SUV39H1, SV2C,
SVEP1, SYNE3, SYTL2, SZT2, TACC2, TAF6, TANC1, TBC1D10A, TBC1D25, TBC1D8B, TBC1D9B, TBR1, TCAF2, TCAP, TDO2, TDP1, TDRD5, TDRD9, TENM2, TEP1, TET2, TET3, TF, TFCP2, TFCP2L1,
TG, TGM6, THAP9, THUMPD3, TICAM2, TIMELESS, TINAG, TKTL2, TLE2, TLR7, TM7SF2, TM9SF3, TMCO1, TMEM132B, TMEM37, TMEM52B, TMEM79, TMPRSS15, TMPRSS4, TMPRSS6, TMX3, TNF, TNFAIP2, TNRC6B, TNS1,
TNS2, TNXB, TOE1, TONSL, TOPORS, TP53, TP53INP1, TP63, TPRN, TPTE, TRAF5, TRANK1, TRIM60, TRIM64C, TRIO, TRMT2B, TRPM2, TRPS1, TRPV6, TRRAP, TSC1, TSG101, TSHB, TSHZ3, TSPAN15,
TSPAN32, TSPAN5, TSPYL5, TTN, TTPA, TUBB2A, TUBG1, TYMP, TYSND1, U2AF2, UACA, UBA7, UBAP2L, UBTD2, UBTF, UBXN7, UGT2B11, UGT2B15, UGT2B17, UGT2B28, ULK1, ULK4, UNC13A, UNC5B, UNC79,
UNC80, UNK, USH2A, USO1, USP13, USP15, USP26, USP29, USP51, USP54, VEGFD, VIPAS39, VIRMA, VNN2, VPS13C, VSTM4, VWA3B, VWA5B1, WDFY4, WIPI1, WNK3, WNT16, XIRP1, XIRP2, XRN1,
XYLT1, YARS1, YEATS2, YES1, YJU2B, ZBTB10, ZCRB1, ZDHHC22, ZDHHC23, ZFAND2A, ZFC3H1, ZFHX4, ZFP90, ZIM2, ZKSCAN4, ZMYM3, ZNF16, ZNF184, ZNF227, ZNF234, ZNF292, ZNF33A, ZNF341, ZNF365, ZNF398,
ZNF423, ZNF44, ZNF487, ZNF488, ZNF528, ZNF536, ZNF564, ZNF572, ZNF573, ZNF596, ZNF607, ZNF658, ZNF681, ZNF716, ZNF75D, ZNF799, ZNF816, ZNF839, ZNF862, ZNF91, ZNF99, ZP4, ZRSR2P1, ZSCAN5A, ZSCAN5C

Gene set: NCI-H2347
